Buclizine H1-Antihistamine Action
Mus musculus, SMPDB, Enrichment Map gene sets

Identifier: SMP0058964
Note: members projected from human orthologs

Genes (8):
Gnaq, Gnb1, Gng2, Hrh1, Itpr1, Nfkb1, Plcb1, Prkcb
